Organism: Homo sapiens
Source: CellMarker 2.0
Tissue: Brain
Condition: normal

Marker genes (2):
- CNR1 (cannabinoid receptor 1): single-cell sequencing (PMID 27339989)
- SDK2 (sidekick cell adhesion molecule 2): single-cell sequencing (PMID 27339989)

Cell type: Lake et al.Science.In1, Brain
Cell Ontology: CL:0000540
Papers: Neuronal subtypes and diversity revealed by single-nucleus RNA sequencing of the human brain. Science (New York, N.Y.) 2016 (PMID 27339989)
